IBMX
Homo sapiens, Probes & Drugs

Targets (26):
- ADORA1 (adenosine A1 receptor): antagonist; biochemical pActivity 5.1
- ADORA2A (adenosine A2a receptor): biochemical pActivity 4.88; cellular pActivity 5.2
- ADORA2B (adenosine A2b receptor): biochemical pActivity 4.88; cellular pActivity 5.2
- ADORA3 (adenosine A3 receptor): biochemical pActivity 5.61
- CFTR (CF transmembrane conductance regulator): cellular pActivity 4.35
- CYP1A2 (cytochrome P450 family 1 subfamily A member 2): biochemical pActivity 4.7
- CYP3A4 (cytochrome P450 family 3 subfamily A member 4): biochemical pActivity 5.15
- MAPK1 (mitogen-activated protein kinase 1): biochemical pActivity 4.8
- PDE1A (phosphodiesterase 1A): biochemical pActivity 5.0
- PDE1B (phosphodiesterase 1B): biochemical pActivity 5.0
- PDE1C (phosphodiesterase 1C): biochemical pActivity 5.34
- PDE2A (phosphodiesterase 2A): inhibitor; biochemical pActivity 4.87; cellular pActivity 5.4
- PDE3A (phosphodiesterase 3A): biochemical pActivity 5.16
- PDE3B (phosphodiesterase 3B): biochemical pActivity 5.16
- PDE4A (phosphodiesterase 4A): biochemical pActivity 5.16
- PDE4B (phosphodiesterase 4B): biochemical pActivity 5.16
- PDE4C (phosphodiesterase 4C): biochemical pActivity 5.16
- PDE4D (phosphodiesterase 4D): biochemical pActivity 5.16
- PDE5A (phosphodiesterase 5A): inhibitor; biochemical pActivity 4.5
- PDE6C (phosphodiesterase 6C): cellular pActivity 5.07
- PDE7A (phosphodiesterase 7A): biochemical pActivity 4.07; cellular pActivity 4.07
- PDE7B (phosphodiesterase 7B): biochemical pActivity 5.24
- SCN1A (sodium voltage-gated channel alpha subunit 1): biochemical pActivity 5.75
- SCN2A (sodium voltage-gated channel alpha subunit 2): biochemical pActivity 5.75
- SCN3A (sodium voltage-gated channel alpha subunit 3): biochemical pActivity 5.75
- TSHR (thyroid stimulating hormone receptor): biochemical pActivity 4.9
